Organism: Homo sapiens
Source: miEAA, GO Annotations indirect mature

microRNAs (265):
hsa-miR-4435, hsa-miR-454-3p, hsa-miR-142-3p, hsa-miR-3919, hsa-miR-548i, hsa-miR-5590-5p, hsa-miR-92a-2-5p, hsa-miR-6747-5p, hsa-miR-331-3p, hsa-miR-1273h-5p, hsa-miR-6819-3p, hsa-miR-17-5p, hsa-miR-384, hsa-miR-3689b-3p, hsa-miR-7515, hsa-miR-1293, hsa-miR-20a-5p, hsa-miR-3666, hsa-miR-891a-3p, hsa-miR-5196-5p, hsa-miR-30b-3p, hsa-miR-3169, hsa-miR-615-3p, hsa-miR-130b-3p, hsa-miR-8054,
hsa-miR-548d-5p, hsa-miR-217-5p, hsa-miR-4302, hsa-miR-638, hsa-miR-623, hsa-miR-218-2-3p, hsa-miR-301a-3p, hsa-miR-149-3p, hsa-miR-4664-5p, hsa-miR-548c-5p, hsa-miR-320a-3p, hsa-miR-545-5p, hsa-miR-4717-5p, hsa-miR-8062, hsa-miR-509-3-5p, hsa-miR-101-3p, hsa-miR-548bb-5p, hsa-miR-3190-5p, hsa-miR-4295, hsa-miR-2909, hsa-miR-9500, hsa-miR-8063, hsa-miR-548w, hsa-miR-195-5p, hsa-miR-2682-5p,
hsa-miR-218-5p, hsa-miR-6812-5p, hsa-miR-624-3p, hsa-miR-548as-5p, hsa-miR-3606-3p, hsa-miR-4765, hsa-miR-891b, hsa-miR-519d-3p, hsa-miR-548aq-5p, hsa-miR-548ap-5p, hsa-miR-548am-5p, hsa-miR-766-3p, hsa-miR-758-5p, hsa-miR-548ay-5p, hsa-miR-4472, hsa-miR-6079, hsa-miR-122b-5p, hsa-miR-5193, hsa-miR-301b-3p, hsa-miR-181a-5p, hsa-miR-155-3p, hsa-miR-193a-3p, hsa-miR-100-5p, hsa-miR-5701, hsa-miR-20a-3p,
hsa-miR-6780a-5p, hsa-miR-6799-5p, hsa-miR-3685, hsa-miR-3158-3p, hsa-miR-4528, hsa-miR-526b-5p, hsa-miR-539-3p, hsa-miR-449c-5p, hsa-miR-584-5p, hsa-miR-30a-5p, hsa-miR-8083, hsa-miR-214-3p, hsa-miR-941, hsa-miR-150-3p, hsa-miR-6832-3p, hsa-miR-4418, hsa-miR-548o-5p, hsa-miR-29b-1-5p, hsa-miR-4659b-5p, hsa-miR-4796-3p, hsa-miR-124-3p, hsa-miR-744-5p, hsa-miR-876-3p, hsa-miR-6840-3p, hsa-miR-130a-3p,
hsa-miR-6785-5p, hsa-miR-548l, hsa-miR-6828-5p, hsa-miR-3117-3p, hsa-miR-106b-5p, hsa-miR-4698, hsa-miR-6715b-5p, hsa-miR-548av-5p, hsa-miR-513c-3p, hsa-miR-128-3p, hsa-miR-4777-3p, hsa-miR-193b-3p, hsa-miR-204-5p, hsa-miR-4447, hsa-miR-373-5p, hsa-miR-608, hsa-miR-1915-3p, hsa-miR-106a-5p, hsa-miR-6737-5p, hsa-miR-4255, hsa-miR-148b-3p, hsa-miR-548ak, hsa-miR-6728-3p, hsa-miR-4793-3p, hsa-miR-196b-3p,
hsa-miR-29a-3p, hsa-miR-4651, hsa-miR-548ab, hsa-miR-10b-5p, hsa-miR-6884-3p, hsa-miR-6778-5p, hsa-miR-875-5p, hsa-miR-1324, hsa-miR-8485, hsa-miR-7108-5p, hsa-miR-342-5p, hsa-miR-101-5p, hsa-miR-1-5p, hsa-miR-559, hsa-miR-877-3p, hsa-miR-7977, hsa-miR-6768-3p, hsa-miR-4728-5p, hsa-miR-3688-5p, hsa-miR-31-5p, hsa-miR-885-5p, hsa-miR-6883-5p, hsa-miR-3151-5p, hsa-miR-19b-1-5p, hsa-miR-3162-3p,
hsa-miR-6779-5p, hsa-miR-526b-3p, hsa-miR-361-5p, hsa-miR-519c-3p, hsa-miR-651-3p, hsa-miR-491-5p, hsa-miR-421, hsa-miR-183-3p, hsa-miR-539-5p, hsa-miR-5088-5p, hsa-miR-519b-3p, hsa-miR-3689c, hsa-miR-211-5p, hsa-miR-2052, hsa-miR-7849-3p, hsa-miR-200a-3p, hsa-miR-6877-3p, hsa-miR-324-3p, hsa-miR-6819-5p, hsa-miR-548k, hsa-miR-221-3p, hsa-miR-513a-3p, hsa-miR-26b-5p, hsa-miR-512-5p, hsa-miR-3927-5p,
hsa-miR-3938, hsa-miR-548ae-5p, hsa-miR-200a-5p, hsa-miR-548j-5p, hsa-miR-1296-5p, hsa-miR-4755-5p, hsa-miR-34c-3p, hsa-miR-4483, hsa-miR-506-5p, hsa-miR-34b-5p, hsa-miR-196a-3p, hsa-miR-3120-3p, hsa-miR-7106-5p, hsa-miR-548au-5p, hsa-miR-1226-3p, hsa-miR-1233-5p, hsa-miR-181b-5p, hsa-miR-32-3p, hsa-miR-200c-3p, hsa-miR-375-3p, hsa-miR-607, hsa-miR-3973, hsa-miR-892b, hsa-miR-484, hsa-miR-509-5p,
hsa-miR-34a-5p, hsa-miR-5006-3p, hsa-miR-369-5p, hsa-miR-4446-3p, hsa-miR-485-3p, hsa-miR-7159-5p, hsa-miR-4269, hsa-miR-6764-5p, hsa-miR-4721, hsa-miR-505-3p, hsa-miR-3154, hsa-miR-6807-3p, hsa-miR-671-5p, hsa-miR-423-3p, hsa-miR-2115-3p, hsa-miR-520g-3p, hsa-miR-4747-5p, hsa-miR-4776-3p, hsa-miR-2113, hsa-miR-19b-2-5p, hsa-miR-6742-5p, hsa-miR-19a-5p, hsa-miR-1298-5p, hsa-miR-520h, hsa-miR-532-3p,
hsa-miR-93-5p, hsa-miR-545-3p, hsa-miR-7-5p, hsa-miR-20b-5p, hsa-miR-3144-3p, hsa-miR-651-5p, hsa-miR-1305, hsa-miR-6796-5p, hsa-miR-26a-1-3p, hsa-miR-4659a-5p, hsa-miR-4474-3p, hsa-miR-5586-3p, hsa-miR-326, hsa-miR-654-3p, hsa-miR-200b-3p, hsa-miR-3613-3p, hsa-miR-3689a-3p, hsa-miR-548a-5p, hsa-miR-371b-5p, hsa-miR-548h-5p, hsa-miR-616-5p, hsa-miR-4759, hsa-miR-4742-5p, hsa-miR-7153-3p, hsa-miR-519a-3p,
hsa-miR-548ar-5p, hsa-miR-548b-5p, hsa-miR-892c-5p, hsa-miR-370-3p, hsa-miR-548y, hsa-miR-4692, hsa-miR-4726-3p, hsa-miR-429, hsa-miR-548ad-5p, hsa-miR-5010-3p, hsa-miR-34a-3p, hsa-miR-4514, hsa-miR-155-5p, hsa-miR-324-5p, hsa-miR-4753-5p

microRNA set: regulation of smooth muscle cell proliferation (GO:0048660)
